AMP transport
Rattus norvegicus, Gene Ontology annotations

The directed movement of AMP, adenosine monophosphate, into, out of or within a cell, or between cells, by means of some agent such as a transporter or pore.

Identifier: GO:0080121
Synonyms: adenosine monophosphate transport
Parent terms: is a purine ribonucleotide transport; is a adenine nucleotide transport
Aspect: biological process
Evidence codes: IEA electronic annotation; ISO sequence orthology; ISS sequence or structural similarity

Genes annotated directly (2):
- Slc25a17 (solute carrier family 25 member 17): involved in, IEA
- Slc25a42 (solute carrier family 25, member 42): involved in, ISS; ISO
